# brain (part 4 of 9)

Organism: Danio rerio
Source: Alliance of Genome Resources curated wild-type expression
Aspect: zebrafish anatomy
Further genes annotated only to more specific terms: 2535

Cavitated compound organ which is comprised of gray and white matter and surrounds the cerebral ventricular system.

Genes expressed here, continued:
- gabrp: (Adult, RT-PCR) PMID:27453477
- gad1a: (Adult, RT-PCR) PMID:27453477
- gad1b: (Adult, RNA in situ) PMID:19966231; (Adult, RT-PCR) PMID:39388214; 4 more
- gad2: (Adult, RT-PCR) PMID:32631936
- gadd45ba: (Adult, RT-PCR) PMID:16799861; (Adult, RT-PCR) PMID:15984772
- gak: (Pharyngula:Prim-5, RNA in situ) PMID:20082716
- gal: (Larval:Protruding-mouth, immunohistochemistry) PMID:22522977; (Larval:Days 7-13, immunohistochemistry) PMID:22522977; 7 more
- galns: (Adult, RT-PCR) PMID:34188220
- galnt18a: (Larval:Protruding-mouth, RNA in situ) PMID:25026003; (Pharyngula:Prim-5, RNA in situ) PMID:25026003
- galnt18b: (Hatching:Long-pec, RNA in situ) PMID:25026003; (Larval:Protruding-mouth, RNA in situ) PMID:25026003
- galnt3: (Adult, RT-PCR) PMID:40306380
- galr1a: (Adult, RT-PCR) PMID:31902721; (Adult, RT-PCR) PMID:31882937; 1 more
- galr1b: (Adult, RT-PCR) PMID:23268327
- galr2a: (Adult, RT-PCR) PMID:35293264; (Adult, RT-PCR) PMID:31474838; 1 more
- galr2b: (Adult, RT-PCR) PMID:35293264; (Adult, RT-PCR) PMID:31474838
- gamt: (Adult, immunohistochemistry) PMID:20409172; (Adult, RNA in situ) PMID:20409172
- gapdh: (Adult, RT-PCR) PMID:22073277; (Adult, RT-PCR) PMID:16210364
- gapdhs: (Adult, RT-PCR) PMID:21281742
- gars1 (glycyl-tRNA synthetase 1): (Hatching:Long-pec, RNA in situ) PMID:27008886; (Larval:Protruding-mouth, RNA in situ) PMID:27008886
- gart: (Adult, RT-PCR) PMID:25714999
- gas1a: (Pharyngula:Prim-5, RNA in situ)
- gas5: (Hatching:Long-pec, RNA in situ) PMID:38542412; (Adult, RT-PCR) PMID:38542412; 3 more
- gas7a: (Segmentation:14-19 somites, RNA in situ) PMID:23086717; (Segmentation:10-13 somites, RNA in situ) PMID:23086717
- gata1a: (Adult, RT-PCR) PMID:33037038
- gata2a (GATA binding protein 2a): (Pharyngula:Prim-5, RNA in situ) PMID:16914492
- gata3: (Segmentation:26+ somites, RNA in situ) PMID:34033651; (Pharyngula:Prim-5, RNA in situ) PMID:34033651
- gatad1: (Adult, RT-PCR) PMID:28955713
- gatm: (Adult, RNA in situ) PMID:20409172; (Adult, RT-PCR) PMID:20409172
- gba1: (Pharyngula:Prim-5, RNA in situ) PMID:26376862; (Hatching:Long-pec, RNA in situ) PMID:26376862; 3 more
- gca: (Hatching:Long-pec, RNA in situ); (Pharyngula:High-pec, RNA in situ)
- gcgra: (Adult, RT-PCR) PMID:26446275
- gcgrb: (Adult, RT-PCR) PMID:26446275
- gch1: (Pharyngula:Prim-5, RNA in situ) PMID:18978947; (Adult, RT-PCR) PMID:34876467
- gck: (Adult, RT-PCR) PMID:19087890
- gcm2: (Adult, RT-PCR) PMID:15581882
- gdf11: (Larval:Protruding-mouth, RNA in situ) PMID:34113007; (Larval:Day 4, RNA in situ) PMID:34113007; 2 more
- gdf15 (growth differentiation factor 15): (Adult, RT-PCR) PMID:32289326
- gdf3: (Adult, RT-PCR) PMID:35222539
- gdf6a: (Hatching:Long-pec, RNA in situ) PMID:10415343
- gdf7: (Adult, RT-PCR) PMID:10022976
- gdnfa: (Adult, RT-PCR) PMID:39388214; (Adult, RT-PCR) PMID:18072082; 1 more
- gdpd3a: (Pharyngula:Prim-5, RNA in situ) PMID:22566537
- gemin2: (Larval:Protruding-mouth, RNA in situ) PMID:32218991
- gemin4: (Larval:Protruding-mouth, RNA in situ) PMID:32218991
- gemin5: (Pharyngula:Prim-5, RNA in situ) PMID:32218991; (Larval:Protruding-mouth, RNA in situ) PMID:32218991
- gemin6: (Larval:Protruding-mouth, RNA in situ) PMID:32218991
- gemin7: (Larval:Protruding-mouth, RNA in situ) PMID:32218991
- gfap: (Segmentation:10-13 somites, RNA in situ) PMID:30050902; (Larval:Day 5, immunohistochemistry) PMID:32522152; 21 more
- gfer: (Adult, RT-PCR) PMID:22292055; (Larval:Protruding-mouth, RNA in situ) PMID:22292055; 3 more
- gfi1ab (growth factor independent 1A transcription repressor b): (Adult, RT-PCR) PMID:19646228; (Adult, RNA in situ) PMID:19646228
- gfod1: (Adult, RT-PCR) PMID:32197942
- gfod2: (Adult, RT-PCR) PMID:32197942
- gfra1a: (Adult, RT-PCR) PMID:20572899
- gfra1b: (Adult, RT-PCR) PMID:20572899
- ggh: (Juvenile:Days 30-44, RT-PCR) PMID:38324257
- gh1: (Adult, RNA-seq) PMID:37065761; (Adult, RT-PCR) PMID:37065761; 1 more
- ghrh: (Adult, RT-PCR) PMID:35293264
- ghrhra: (Adult, RT-PCR) PMID:15713535; (Adult, RT-PCR) PMID:18757498
- ghrhrl: (Adult, RT-PCR) PMID:18757498
- ghrl: (Adult, RT-PCR) PMID:19027742; (Adult, RT-PCR) PMID:31673996; 3 more
- ghsra: (Adult, RT-PCR) PMID:31882937; (Adult, RT-PCR) PMID:24928276; 1 more
- ghsrb: (Adult, RT-PCR) PMID:24928276; (Adult, RT-PCR) PMID:20138234
- gig2a: (Adult, RT-PCR) PMID:23593256
- gig2d: (Adult, RT-PCR) PMID:23593256
- gig2e (grass carp reovirus (GCRV)-induced gene 2e): (Adult, RT-PCR) PMID:23593256
- gig2h (grass carp reovirus (GCRV)-induced gene 2h): (Adult, RT-PCR) PMID:23593256
- gig2i: (Adult, RT-PCR) PMID:23593256
- gig2j (grass carp reovirus (GCRV)-induced gene 2j): (Adult, RT-PCR) PMID:23593256
- gig2k: (Adult, RT-PCR) PMID:23593256
- gig2l (grass carp reovirus (GCRV)-induced gene 2l): (Adult, RT-PCR) PMID:23593256
- gig2n: (Adult, RT-PCR) PMID:23593256
- gig2o: (Adult, RT-PCR) PMID:23593256
- gig2p: (Adult, RT-PCR) PMID:23593256
- gig2q: (Adult, RT-PCR) PMID:23593256
- gja10a: (Adult, RT-PCR) PMID:18649188
- gja10b: (Adult, RT-PCR) PMID:18649188
- gja1b: (Larval:Day 5, RNA in situ); (Hatching:Long-pec, RNA in situ); 2 more
- gja5a: (Adult, RT-PCR) PMID:14704230
- gja5b: (Adult, RT-PCR) PMID:16845369
- gja9a: (Adult, RT-PCR) PMID:18649188
- gja9b: (Adult, RT-PCR) PMID:18649188
- gjb1a: (Juvenile:Days 45-89, RT-PCR) PMID:24811980
- gjb8: (Juvenile:Days 45-89, RT-PCR) PMID:24811980
- gjc2: (Adult, RT-PCR) PMID:32629311
- gjd1a: (Adult, western) PMID:33908867
- gjd2b: (Adult, RT-PCR) PMID:31161721
- glb1: (Adult, RT-PCR) PMID:40305757; (Adult, RT-PCR) PMID:34188220
- glcea: (Pharyngula:Prim-25, RNA in situ) PMID:17195182; (Hatching:Long-pec, RNA in situ) PMID:17195182; 2 more
- gldc: (Pharyngula:High-pec, RNA in situ) PMID:30385710
- gli1: (Pharyngula:High-pec, RNA in situ); (Hatching:Long-pec, RNA in situ) PMID:27488927; 2 more
- gli2a: (Segmentation:14-19 somites, RNA in situ) PMID:21539831
- gli3: (Segmentation:14-19 somites, RNA in situ) PMID:21539831
- glis3: (Hatching:Long-pec, RNA in situ) PMID:30555422; (Hatching:Long-pec, RNA in situ) PMID:31797737; 3 more
- glra1: (Adult, cDNA clone) PMID:10188956; (Adult, northern) PMID:10188956
- glra4b: (Larval:Protruding-mouth, RNA in situ) PMID:20943912
- glrx3: (Hatching:Long-pec, RNA in situ) PMID:23615448
- glsa: (Larval:Day 5, RNA in situ) PMID:30266295; (Larval:Protruding-mouth, RNA in situ) PMID:25999794
- glsb: (Larval:Day 5, RNA in situ) PMID:30266295; (Larval:Protruding-mouth, RNA in situ) PMID:25999794
- glsl: (Larval:Protruding-mouth, RNA in situ) PMID:25999794
- glud1a: (Pharyngula:Prim-5, RNA in situ)
- glud1b: (Pharyngula:Prim-5, RNA in situ)
- glula: (Larval:Day 5, RNA in situ); (Adult, RT-PCR) PMID:22750401; 5 more
- glulb: (Hatching:Long-pec, RNA in situ) PMID:39519113; (Larval:Day 5, RNA in situ); 5 more
- glulc: (Adult, RT-PCR) PMID:22750401
- gm2a: (Adult, RT-PCR) PMID:40305757
- gmnc: (Adult, RNA in situ) PMID:34610312; (Larval:Days 14-20, RNA in situ) PMID:34610312
- gna11a: (Adult, RT-PCR) PMID:21242316
- gna11b: (Adult, RT-PCR) PMID:21242316
- gna12a: (Adult, RT-PCR) PMID:21242316
- gna13a: (Adult, RT-PCR) PMID:21242316
- gna13b: (Pharyngula:Prim-15, RNA in situ) PMID:21113681; (Adult, RT-PCR) PMID:21242316; 2 more
- gnai1: (Adult, RT-PCR) PMID:21242316
- gnai2a: (Pharyngula:Prim-25, RNA in situ); (Pharyngula:Prim-15, RNA in situ); 4 more
- gnai2b: (Adult, RT-PCR) PMID:21242316; (Adult, RNA in situ) PMID:21242316
- gnai3: (Adult, RT-PCR) PMID:21242316
- gnal: (Adult, RNA in situ) PMID:21242316; (Adult, RT-PCR) PMID:21242316
- gnal2: (Adult, RNA in situ) PMID:21242316; (Adult, RT-PCR) PMID:21242316
- gnao1a: (Larval:Protruding-mouth, RNA in situ); (Adult, RNA-seq) PMID:34083748; 3 more
- gnao1b: (Adult, RT-PCR) PMID:21242316
- gnaq: (Adult, RT-PCR) PMID:36437928; (Adult, RT-PCR) PMID:21242316
- gnas: (Adult, RT-PCR) PMID:21242316
- gnav1: (Hatching:Long-pec, RNA in situ) PMID:38727814; (Larval:Protruding-mouth, RNA in situ) PMID:38727814; 2 more
- gnaz: (Adult, RT-PCR) PMID:21242316
- gnb1a: (Adult, mass spec) PMID:24123299; (Pharyngula:Prim-25, RNA in situ); 3 more
- gne: (Hatching:Pec-fin, RNA in situ) PMID:24488768; (Hatching:Long-pec, RNA in situ) PMID:24488768; 1 more
- gng2: (Pharyngula:Prim-25, RNA in situ) PMID:16537812; (Larval:Day 4, RNA in situ) PMID:16537812; 4 more
- gngt1: (Adult, RT-PCR) PMID:17306630
- gnrh2: (Larval:Protruding-mouth, RT-PCR) PMID:18927220; (Hatching:Pec-fin, RT-PCR) PMID:18927220; 20 more
- gnrh3 (gonadotropin-releasing hormone 3): (Larval:Days 7-13, RT-PCR) PMID:18927220; (Pharyngula:High-pec, RT-PCR) PMID:18927220; 25 more
- gnrhr1: (Adult, RT-PCR) PMID:21669817
- gnrhr2: (Adult, RT-PCR) PMID:31301284; (Adult, RT-PCR) PMID:21669817
- gnrhr3: (Adult, RT-PCR) PMID:21669817
- gnrhr4: (Adult, RT-PCR) PMID:21669817; (Adult, RT-PCR) PMID:31301284
- golga7ba (golgin A7 family, member Ba): (Pharyngula:Prim-15, RNA in situ); (Pharyngula:High-pec, RNA in situ); 2 more
- gon4la: (Pharyngula:Prim-5, RNA in situ) PMID:41935090
- got2b: (Larval:Day 5, RNA in situ); (Adult, mass spec) PMID:24123299
- gpc2 (glypican 2): (Adult, RNA-seq) PMID:41456616
- gper1: (Adult, western) PMID:23583372; (Adult, RT-PCR) PMID:19228597
- gpia: (Adult, RT-PCR) PMID:16205622; (Adult, RT-PCR) PMID:19166981; 4 more
- gpnmb: (Adult, RT-PCR) PMID:35315333
- gpr101: (Hatching:Long-pec, RNA in situ) PMID:27282544
- gpr12: (Adult, RNA-seq) PMID:33801713
- gpr132a (G protein-coupled receptor 132a): (Adult, RT-PCR) PMID:26614909
- gpr132b: (Hatching:Long-pec, RNA in situ) PMID:30139917; (Pharyngula:Prim-25, RNA in situ) PMID:30139917; 2 more
- gpr146: (Hatching:Long-pec, RNA in situ); (Pharyngula:High-pec, RNA in situ)
- gpr158a: (Larval:Day 5, RNA in situ)
- gpr161a: (Adult, RT-PCR) PMID:31884103
- gpr161b: (Segmentation:14-19 somites, RNA in situ) PMID:31884103; (Pharyngula:Prim-5, RNA in situ) PMID:18755178; 2 more
- gpr173: (Adult, RT-PCR) PMID:32208925
- gpr185a: (Adult, RNA-seq) PMID:33801713
- gpr185b: (Adult, RNA-seq) PMID:33801713
- gpr22a: (Segmentation:20-25 somites, RNA in situ) PMID:25335082; (Pharyngula:Prim-5, RNA in situ) PMID:25335082
- gpr3: (Adult, RNA-seq) PMID:33801713
- gpr55a (G protein-coupled receptor 55a): (Pharyngula:Prim-5, RNA in situ) PMID:35168237; (Larval:Protruding-mouth, RNA in situ) PMID:35168237; 1 more
- gpr6: (Adult, RNA-seq) PMID:33801713
- gpx1a: (Adult, RT-PCR) PMID:37549740
- gria1a: (Adult, RT-PCR) PMID:16887104
- gria1b: (Adult, RT-PCR) PMID:16887104
- gria2a: (Adult, RNA-seq) PMID:41456616; (Adult, RT-PCR) PMID:16887104
- gria2b: (Adult, RT-PCR) PMID:16887104
- gria3a: (Adult, RT-PCR) PMID:16887104
- gria3b: (Adult, RT-PCR) PMID:16887104
- gria4a: (Adult, western) PMID:15885223; (Adult, RT-PCR) PMID:16887104
- gria4b: (Adult, RT-PCR) PMID:16887104
- grifin: (Adult, RT-PCR) PMID:18448074
- grik2: (Adult, RT-PCR) PMID:36011351
- grik5: (Larval:Protruding-mouth, RNA in situ) PMID:30827500; (Hatching:Long-pec, RNA in situ) PMID:30827500
- grin1a: (Adult, RNA-seq) PMID:34083748; (Adult, RT-PCR) PMID:17258920; 1 more
- grin1b: (Larval:Protruding-mouth, RNA in situ) PMID:32245827; (Adult, RT-PCR) PMID:17258920; 1 more
- grin2ab: (Larval:Day 5, RNA in situ) PMID:40664506; (Larval:Protruding-mouth, RNA in situ) PMID:40664506
- grin2cb: (Larval:Protruding-mouth, RNA in situ) PMID:28837622
- grip1: (Hatching:Pec-fin, RNA in situ) PMID:27265864; (Larval:Protruding-mouth, RNA in situ) PMID:27265864
- grip2b: (Hatching:Pec-fin, RNA in situ) PMID:27265864; (Larval:Protruding-mouth, RNA in situ) PMID:27265864
- grk4: (Pharyngula:Prim-5, RNA in situ) PMID:36810260; (Hatching:Long-pec, RNA in situ) PMID:36810260; 1 more
- grk5: (Pharyngula:Prim-5, RNA in situ) PMID:19801552
- grk7a: (Adult, RT-PCR) PMID:16787417
- grk7b: (Adult, RT-PCR) PMID:16787417
- grm2b: (Adult, RNA-seq) PMID:41456616
- grna (granulin a): (Larval:Days 7-13, RNA in situ) PMID:22497888; (Larval:Protruding-mouth, RNA in situ) PMID:22497888; 1 more
- grna.2: (Adult, RT-PCR) PMID:16277664; (Larval:Day 5, RNA in situ) PMID:16277664
- grnaas: (Larval:Day 5, RNA in situ) PMID:16277664
- grnb: (Adult, RT-PCR) PMID:16277664
- gsdmea: (Adult, RT-PCR) PMID:36553541
- gsdmeb: (Adult, RT-PCR) PMID:36553541
- gsna: (Hatching:Long-pec, RNA in situ); (Pharyngula:Prim-5, RNA in situ); 4 more
- gsta.1: (Adult, mass spec) PMID:29361160
- gsta.2: (Adult, mass spec) PMID:29361160
- gsta3: (Adult, RT-PCR) PMID:25461745; (Adult, mass spec) PMID:29361160
- gstm.1: (Adult, RT-PCR) PMID:25461745
- gstm.2: (Adult, RT-PCR) PMID:25461745; (Adult, mass spec) PMID:29361160
- gstm.3 (glutathione S-transferase mu tandem duplicate 3): (Adult, mass spec) PMID:29361160
- gsto1: (Adult, RT-PCR) PMID:25461745; (Adult, mass spec) PMID:29361160
- gsto2: (Adult, RT-PCR) PMID:25461745; (Adult, mass spec) PMID:29361160
- gstp1.1: (Adult, mass spec) PMID:29361160; (Adult, RT-PCR) PMID:25461745
- gstp1.2: (Adult, mass spec) PMID:29361160; (Adult, mass spec) PMID:24123299; 1 more
- gstr: (Adult, RT-PCR) PMID:25461745; (Adult, mass spec) PMID:29361160
- gstt1a: (Adult, RT-PCR) PMID:25461745
- gstt1b: (Adult, RT-PCR) PMID:25461745
- gstt2: (Adult, RT-PCR) PMID:25461745
- gstz1 (glutathione S-transferase zeta 1): (Adult, RT-PCR) PMID:25461745; (Adult, mass spec) PMID:29361160
- gtf3aa: (Pharyngula:Prim-5, RNA in situ) PMID:41783558; (Hatching:Long-pec, RNA in situ) PMID:41783558; 4 more
- gtpbp1l: (Pharyngula:Prim-5, RNA in situ) PMID:36551964; (Segmentation:14-19 somites, RNA in situ) PMID:36551964
- gtpbp3: (Adult, RT-PCR) PMID:27184967
- h2ax: (Hatching:Long-pec, immunohistochemistry) PMID:23858445
- hace1: (Hatching:Long-pec, RNA in situ) PMID:23864022
- hars: (Pharyngula:Prim-25, RNA in situ) PMID:31134197; (Pharyngula:Prim-5, RNA in situ) PMID:31134197; 2 more
- haspin: (Pharyngula:Prim-5, RNA in situ) PMID:34299370
- hat1: (Adult, RT-PCR) PMID:32344037
- haus5: (Larval:Protruding-mouth, RNA in situ) PMID:23458150
- hax1: (Larval:Day 4, RNA in situ) PMID:32327498
- hbba1: (Adult, mass spec) PMID:24123299
- hcn2b: (Larval:Days 7-13, RNA in situ) PMID:40962048; (Larval:Protruding-mouth, RNA in situ) PMID:40962048
- hcrt (hypocretin neuropeptide precursor): (Adult, expression assay) PMID:15936519; (Larval:Day 6, RNA in situ) PMID:37474883; 8 more
- hdac1: (Hatching:Long-pec, RNA in situ) PMID:17716875; (Pharyngula:Prim-5, RNA in situ) PMID:15944187; 1 more
- hdac3: (Pharyngula:Prim-5, RNA in situ) PMID:18367159; (Hatching:Long-pec, RNA in situ) PMID:18367159; 1 more
- hdac4: (Adult, RT-PCR) PMID:32344037
- hdac8: (Adult, RT-PCR) PMID:30239720
- hdc: (Larval:Day 6, RNA in situ) PMID:34403568; (Larval:Days 7-13, RNA in situ) PMID:23345232; 3 more
- hdlbpb: (Hatching:Long-pec, RNA in situ); (Pharyngula:Prim-5, RNA in situ); 2 more
- hemgn: (Hatching:Long-pec, RNA in situ) PMID:30097520
- hepacama: (Adult, western) PMID:31752924; (Adult, western) PMID:24824219; 2 more
- hepacamb: (Adult, RT-PCR) PMID:31752924
- her15.1: (Hatching:Long-pec, RNA in situ) PMID:25999792; (Adult, RT-PCR) PMID:19646228; 1 more
- her15.2 (hairy and enhancer of split-related 15, tandem duplicate 2): (Hatching:Long-pec, RNA in situ) PMID:25999792
- her2: (Pharyngula:Prim-5, RNA in situ) PMID:29192226; (Hatching:Long-pec, RT-PCR) PMID:25948585
- her4.1: (Segmentation:20-25 somites, RNA in situ) PMID:27027936; (Larval:Protruding-mouth, RNA in situ) PMID:22442707; 6 more
- her8a (hairy-related 8a): (Hatching:Pec-fin, RNA in situ) PMID:21586122; (Larval:Day 5, RNA in situ) PMID:21586122; 11 more
- herc56.3: (Adult, RT-PCR) PMID:27357367
- hes1: (Pharyngula:Prim-5, RNA in situ) PMID:27027936; (Pharyngula:Prim-5, RNA in situ) PMID:31301200; 7 more
- hexa: (Adult, RT-PCR) PMID:40305757
- hey1: (Pharyngula:Prim-5, RNA in situ) PMID:27027936; (Segmentation:10-13 somites, RNA in situ) PMID:25179866; 2 more
- hey2: (Hatching:Long-pec, RNA in situ); (Segmentation:10-13 somites, RNA in situ) PMID:25179866; 3 more
- hhip: (Pharyngula:Prim-5, RNA in situ) PMID:16121254
- hif1aa: (Larval:Day 4, RNA in situ) PMID:27222589; (Adult, RT-PCR) PMID:24613281
- hif1ab: (Larval:Day 4, RNA in situ) PMID:27222589; (Larval:Protruding-mouth, RNA in situ) PMID:27222589; 7 more
- hif1al: (Larval:Day 5, RNA in situ) PMID:23034716; (Hatching:Long-pec, RNA in situ) PMID:23034716; 8 more
- hif1al2: (Adult, RT-PCR) PMID:24613281
- hint2: (Hatching:Long-pec, RNA in situ) PMID:19320994; (Pharyngula:High-pec, RNA in situ) PMID:19320994; 5 more
- hirip3: (Pharyngula:Prim-5, RNA in situ) PMID:22566537
- hk1 (hexokinase 1): (Hatching:Long-pec, RNA in situ); (Adult, RT-PCR) PMID:19087890; 3 more
- hk2: (Pharyngula:Prim-5, RNA in situ) PMID:29913146; (Adult, RT-PCR) PMID:19087890; 1 more
- hkdc1: (Adult, RT-PCR) PMID:19087890
- hmga1a: (Adult, RT-PCR) PMID:21530505
- hmga2: (Pharyngula:Prim-15, RNA in situ); (Pharyngula:Prim-25, RNA in situ); 2 more
- hmgb1a: (Larval:Day 5, RNA in situ); (Pharyngula:Prim-25, RNA in situ); 3 more
- hmgb1b (high mobility group box 1b): (Pharyngula:Prim-5, RNA in situ); (Segmentation:20-25 somites, RNA in situ); 6 more
- hmgb3a: (Segmentation:14-19 somites, RNA in situ)
- hmgcra: (Larval:Day 5, RT-PCR) PMID:40767573; (Larval:Day 5, RT-PCR) PMID:37119330
- hmgcs1 (3-hydroxy-3-methylglutaryl-CoA synthase 1 (soluble)): (Pharyngula:Prim-25, RNA in situ) PMID:15827125
- hmgn1b: (Hatching:Long-pec, RNA in situ) PMID:28455512; (Larval:Protruding-mouth, RNA in situ) PMID:22196729; 1 more
- hmox1a: (Adult, western) PMID:27328419; (Adult, RT-PCR) PMID:27671773; 1 more
- hmox1b: (Adult, RT-PCR) PMID:27671773
- hmox2a: (Adult, RT-PCR) PMID:27671773
- hmox2b: (Adult, RT-PCR) PMID:27671773
- hmx2: (Pharyngula:Prim-5, RNA in situ) PMID:25725064
- hmx3a: (Pharyngula:Prim-15, RNA in situ) PMID:11025218; (Pharyngula:Prim-5, RNA in situ) PMID:11025218
- hmx4: (Pharyngula:Prim-5, RNA in situ) PMID:23684812
- hnmt (histamine N-methyltransferase): (Adult, RT-PCR) PMID:21957242
- hnrnpa1a: (Hatching:Long-pec, RNA in situ) PMID:30165106
- hnrnpa1b: (Hatching:Long-pec, RNA in situ) PMID:30165106
- hnrnpaba: (Pharyngula:Prim-5, RNA in situ); (Hatching:Long-pec, RNA in situ); 4 more
- hnrnpk: (Pharyngula:Prim-25, RNA in situ); (Hatching:Long-pec, RNA in situ); 1 more
- hnrnpub: (Adult, RNA-seq) PMID:34083748
- homer1b: (Juvenile:Days 45-89, RT-PCR) PMID:33200539
- homeza: (Larval:Protruding-mouth, RNA in situ) PMID:23458150
- hoxa1a: (Pharyngula:Prim-5, RNA in situ)
- hoxb5a: (Hatching:Long-pec, RNA in situ) PMID:18832391; (Larval:Protruding-mouth, RNA in situ) PMID:18832391
- hoxb5b: (Larval:Protruding-mouth, RNA in situ) PMID:18832391
- hpf1: (Adult, RT-PCR) PMID:29549427
- hprt1: (Pharyngula:Prim-5, RNA in situ); (Adult, RT-PCR) PMID:18415940
- hrasa: (Pharyngula:High-pec, RNA in situ); (Hatching:Long-pec, RNA in situ)
- hrh1: (Larval:Protruding-mouth, RNA in situ) PMID:37474883; (Adult, RT-PCR) PMID:17266939; 3 more
- hrh2a: (Adult, RT-PCR) PMID:21957242; (Adult, RT-PCR) PMID:17266939
- hrh3: (Adult, RT-PCR) PMID:21957242; (Adult, RT-PCR) PMID:17266939; 1 more
- hs2st1a: (Pharyngula:Prim-5, RNA in situ) PMID:17195182; (Pharyngula:Prim-25, RNA in situ) PMID:17195182
- hs3st1l1: (Pharyngula:Prim-25, RNA in situ) PMID:17075882; (Hatching:Long-pec, RNA in situ) PMID:17075882; 1 more
- hs3st2: (Pharyngula:Prim-5, RNA in situ) PMID:17075882; (Hatching:Long-pec, RNA in situ) PMID:17075882
- hs3st3b1b: (Segmentation:14-19 somites, RNA in situ) PMID:17075882; (Pharyngula:Prim-5, RNA in situ) PMID:26436547; 1 more
- hs3st3l: (Pharyngula:Prim-25, RNA in situ) PMID:17075882; (Pharyngula:Prim-5, RNA in situ) PMID:17075882
- hs6st1a: (Pharyngula:Prim-5, RNA in situ) PMID:16009360; (Pharyngula:Prim-5, RNA in situ) PMID:17075883
- hs6st1b: (Pharyngula:Prim-25, RNA in situ) PMID:17075883
- hs6st2: (Pharyngula:Prim-5, RNA in situ) PMID:16009360; (Hatching:Long-pec, RNA in situ) PMID:17075883
- hs6st3b (heparan sulfate 6-O-sulfotransferase 3b): (Pharyngula:Prim-5, RNA in situ) PMID:17075883
- hsd11b2: (Adult, RT-PCR) PMID:23042946
- hsd17b1: (Adult, RT-PCR) PMID:28856758
- hsd17b12a: (Adult, RT-PCR) PMID:22061621
- hsd17b12b: (Adult, RT-PCR) PMID:22061621
- hsd17b2: (Adult, RT-PCR) PMID:17085046
- hsd20b2: (Adult, RT-PCR) PMID:22061621; (Larval:Day 4, RNA in situ) PMID:22061621; 3 more
- hsd3b1 (hydroxy-delta-5-steroid dehydrogenase, 3 beta- and steroid delta-isomerase 1): (Adult, RT-PCR) PMID:25974401; (Adult, RT-PCR) PMID:31301284
- hsd3b2: (Adult, RT-PCR) PMID:25974401
- hsf1: (Pharyngula:Prim-25, immunohistochemistry) PMID:24355176; (Hatching:Long-pec, immunohistochemistry) PMID:24355176; 1 more
- hsp70.1: (Adult, RT-PCR) PMID:15984772; (Adult, RT-PCR) PMID:16799861
- hsp90aa1.1: (Pharyngula:Prim-5, RNA in situ) PMID:18182494
- hsp90b1 (heat shock protein 90 beta family member 1): (Adult, RT-PCR) PMID:25814654
- hspa4a: (Pharyngula:Prim-5, RNA in situ) PMID:21557452; (Hatching:Long-pec, RNA in situ) PMID:21557452; 1 more
- hspa4b: (Hatching:Long-pec, RNA in situ) PMID:21557452; (Larval:Protruding-mouth, RNA in situ) PMID:21557452; 3 more
- hspa4l: (Larval:Protruding-mouth, RNA in situ); (Pharyngula:Prim-25, RNA in situ); 2 more
- hspa5: (Hatching:Long-pec, RNA in situ); (Hatching:Long-pec, RNA in situ) PMID:36576422; 8 more
- hspa8: (Larval:Protruding-mouth, RNA in situ); (Larval:Protruding-mouth, RNA in situ) PMID:18356958; 17 more
- hspb1: (Pharyngula:Prim-25, immunohistochemistry) PMID:23313812; (Pharyngula:Prim-25, RNA in situ) PMID:16326146; 4 more
- hspg2: (Segmentation:20-25 somites, RNA in situ) PMID:18426981
- htr1ab: (Larval:Protruding-mouth, RNA in situ) PMID:28837622; (Pharyngula:Prim-5, RNA in situ) PMID:27703173
- htr1b: (Pharyngula:Prim-5, RNA in situ) PMID:27703173
- htr1d: (Larval:Protruding-mouth, RNA in situ) PMID:18839395
- htr2b: (Hatching:Long-pec, RNA in situ) PMID:38477756; (Larval:Protruding-mouth, RNA in situ) PMID:38477756
- htr2cl1 (5-hydroxytryptamine (serotonin) receptor 2C, G protein-coupled-like 1): (Adult, RT-PCR) PMID:22521866
- htr5aa (5-hydroxytryptamine receptor 5Aa): (Pharyngula:Prim-5, RNA in situ) PMID:27703173
- htt: (Pharyngula:Prim-5, RNA in situ) PMID:19193881
- hvcn1: (Adult, RT-PCR) PMID:28774948
- icn (ictacalcin): (Adult, RT-PCR) PMID:18275604
- icn2: (Adult, RT-PCR) PMID:18275604
- id1: (Hatching:Long-pec, western) PMID:25948585; (Segmentation:20-25 somites, RNA in situ); 7 more
- id2a: (Adult, RNA in situ) PMID:26107416
- id4: (Hatching:Long-pec, RNA in situ) PMID:26892463; (Hatching:Long-pec, RNA in situ) PMID:26022495; 2 more
- id:ibd1228: (Pharyngula:Prim-5, RNA in situ)
- id:ibd2170: (Pharyngula:Prim-5, RNA in situ)
- id:ibd2187: (Pharyngula:Prim-5, RNA in situ)
- id:ibd2217: (Pharyngula:Prim-5, RNA in situ)
- id:ibd2249: (Pharyngula:Prim-5, RNA in situ)
- id:ibd2611: (Pharyngula:Prim-5, RNA in situ); (Segmentation:14-19 somites, RNA in situ)
- id:ibd2704: (Pharyngula:Prim-5, RNA in situ)
- id:ibd3021: (Pharyngula:Prim-5, RNA in situ)
- id:ibd3148: (Segmentation:10-13 somites, RNA in situ)
- id:ibd5010: (Pharyngula:Prim-5, RNA in situ)
- id:ibd5025: (Segmentation:10-13 somites, RNA in situ)
- id:ibd5027: (Segmentation:14-19 somites, RNA in situ); (Pharyngula:Prim-5, RNA in situ)
- id:ibd5028 (id:ibd5028): (Segmentation:20-25 somites, RNA in situ)
- id:ibd5030: (Pharyngula:Prim-5, RNA in situ)
- id:ibd5038: (Segmentation:20-25 somites, RNA in situ)
- id:ibd5045 (id:ibd5045): (Segmentation:10-13 somites, RNA in situ)
- id:ibd5149: (Pharyngula:Prim-5, RNA in situ)
- idh1: (Pharyngula:Prim-5, RNA in situ) PMID:25778530
- idh2: (Adult, mass spec) PMID:24123299
- ids: (Adult, RT-PCR) PMID:19761845
- ifitm1: (Adult, RT-PCR) PMID:25613417
- ifng1: (Adult, RT-PCR) PMID:36334699; (Adult, RT-PCR) PMID:32344037
- ifngr1: (Adult, RT-PCR) PMID:19577303
- ifngr1l: (Adult, RT-PCR) PMID:19577303
- ifnphi1: (Larval:Day 5, RT-PCR) PMID:32212285; (Adult, RT-PCR) PMID:32212285
- ift46: (Pharyngula:Prim-25, RNA in situ) PMID:25722189; (Pharyngula:Prim-5, RNA in situ) PMID:25722189
- ift88: (Larval:Protruding-mouth, RNA in situ) PMID:16216239; (Pharyngula:Prim-5, RNA in situ) PMID:16216239
- igdcc3: (Pharyngula:High-pec, RNA in situ); (Hatching:Long-pec, RNA in situ); 2 more
- igf1: (Adult, RT-PCR) PMID:11956169; (Adult, RT-PCR) PMID:19759899
- igf1ra: (Larval:Protruding-mouth, RNA in situ) PMID:24929032; (Adult, RT-PCR) PMID:11956169
- igf1rb: (Adult, RT-PCR) PMID:11956169; (Pharyngula:Prim-5, RNA in situ) PMID:24929032; 1 more
- igf2a (insulin like growth factor 2a): (Adult, RT-PCR) PMID:11956169
- igf2b: (Pharyngula:Prim-25, RNA in situ) PMID:19757379; (Larval:Protruding-mouth, RNA in situ) PMID:19757379; 1 more
- igf2bp1: (Larval:Protruding-mouth, RNA in situ) PMID:32240777; (Larval:Day 4, RNA in situ) PMID:32240777; 1 more
- igf3: (Pharyngula:Prim-5, RNA in situ) PMID:24929032; (Segmentation:14-19 somites, RNA in situ) PMID:24929032; 2 more
- igfals: (Pharyngula:Prim-5, RNA in situ) PMID:32828812; (Adult, RT-PCR) PMID:32828812
- igfbp1a: (Adult, RT-PCR) PMID:25519729
- igfbp2a: (Adult, RT-PCR) PMID:19081843
- igfbp3: (Adult, RT-PCR) PMID:32588886
- igfbp5b: (Larval:Day 5, RNA in situ) PMID:20081093
- igfbp6a: (Adult, RT-PCR) PMID:19279291
- igfbp6b: (Adult, RT-PCR) PMID:19279291
- igfbp7: (Adult, RT-PCR) PMID:19542015
- ighm: (Adult, RT-PCR) PMID:36334699
- ight: (Adult, RT-PCR) PMID:36334699
- igsf11: (Adult, RT-PCR) PMID:22916035
- igsf21a: (Hatching:Long-pec, RNA in situ); (Larval:Day 5, RNA in situ); 1 more
- il10: (Adult, RT-PCR) PMID:31446160; (Adult, RT-PCR) PMID:36334699; 1 more
- il12ba: (Juvenile:Days 45-89, RT-PCR) PMID:35243238
- il17rd (interleukin 17 receptor D): (Segmentation:14-19 somites, RNA in situ) PMID:14660439
- il1b (interleukin 1, beta): (Adult, expression assay) PMID:39839307; (Juvenile:Days 45-89, RT-PCR) PMID:37183607; 16 more
- il21: (Adult, RT-PCR) PMID:27856326
- il2rga: (Adult, RT-PCR) PMID:26590317
- il2rgb: (Adult, RT-PCR) PMID:26590317
- il4: (Adult, RT-PCR) PMID:31446160; (Juvenile:Days 45-89, RT-PCR) PMID:35243238
- il4r.1: (Adult, RT-PCR) PMID:22547699
- il4r.2: (Adult, RT-PCR) PMID:22547699
- il6: (Adult, RT-PCR) PMID:36334699; (Adult, RT-PCR) PMID:31446160; 7 more
- il6r: (Adult, RT-PCR) PMID:31446160
- il7r: (Larval:Days 7-13, western) PMID:28415697
- ildr2b: (Hatching:Long-pec, RNA in situ) PMID:18654634
- ilk: (Hatching:Long-pec, RNA in situ) PMID:17646580
- im:7148532: (Hatching:Long-pec, RNA in situ); (Pharyngula:Prim-15, RNA in situ); 5 more
- im:7148949: (Larval:Day 5, RNA in situ); (Hatching:Long-pec, RNA in situ); 1 more
- im:7150531: (Hatching:Long-pec, RNA in situ); (Pharyngula:Prim-15, RNA in situ); 2 more
- im:7158329: (Hatching:Long-pec, RNA in situ); (Pharyngula:High-pec, RNA in situ)
- im:7158514: (Pharyngula:High-pec, RNA in situ); (Hatching:Long-pec, RNA in situ)
- im:7158978: (Hatching:Long-pec, RNA in situ); (Pharyngula:High-pec, RNA in situ)
- im:7159004: (Pharyngula:High-pec, RNA in situ); (Hatching:Long-pec, RNA in situ)
- im:7159184: (Pharyngula:High-pec, RNA in situ); (Pharyngula:Prim-25, RNA in situ); 2 more
- im:7159451: (Pharyngula:High-pec, RNA in situ); (Hatching:Long-pec, RNA in situ)
- im:7159667: (Pharyngula:High-pec, RNA in situ); (Pharyngula:Prim-15, RNA in situ); 2 more
- im:7159684: (Pharyngula:High-pec, RNA in situ); (Hatching:Long-pec, RNA in situ)
- im:7160065: (Pharyngula:High-pec, RNA in situ); (Hatching:Long-pec, RNA in situ)
- impa2: (Pharyngula:High-pec, RNA in situ); (Hatching:Long-pec, RNA in situ)
- impdh1a: (Adult, RT-PCR) PMID:25714999
- impdh1b: (Adult, RT-PCR) PMID:25714999
- impdh2: (Adult, RT-PCR) PMID:25714999
- inaa: (Adult, western) PMID:27159642
- inab: (Adult, western) PMID:30387501
- inhbaa: (Pharyngula:High-pec, RNA in situ); (Hatching:Long-pec, RNA in situ); 2 more
- ino80e: (Pharyngula:Prim-5, RNA in situ) PMID:22566537
- inpp5ka: (Larval:Day 5, RNA in situ) PMID:37184573
- inpp5kb: (Larval:Day 5, RNA in situ) PMID:37184573
- ins: (Adult, RT-PCR) PMID:28924380
- insl3: (Adult, western) PMID:38791457; (Adult, RT-PCR) PMID:20015397; 1 more
- insl5a: (Adult, RT-PCR) PMID:20015397
- insl5b: (Adult, RT-PCR) PMID:19416157
- insm1a: (Pharyngula:Prim-5, RNA in situ) PMID:28824372; (Pharyngula:Prim-5, RNA in situ) PMID:23747542

Identifier: ZFA:0000008
Parent terms: is a anatomical entity; is a cavitated compound organ; part of central nervous system
Child terms with annotated genes: hindbrain (2425); midbrain hindbrain boundary (528); brain vasculature (39); forebrain (3141); midbrain (2522); choroidal fissure (38); forebrain midbrain boundary (24); choroid plexus (13); cephalic flexure (1); supraoptic tract (4); brain nucleus (462); granule cell (41)
